tRNA transport (GO:0051031)
Homo sapiens, miEAA, GO Annotations indirect mature

microRNAs (26):
hsa-miR-935 hsa-miR-744-5p hsa-miR-1537-3p hsa-miR-6744-5p hsa-miR-379-5p hsa-miR-25-3p hsa-miR-3529-5p hsa-miR-20a-5p hsa-miR-1307-3p hsa-miR-382-5p hsa-miR-1296-5p hsa-miR-16-5p hsa-miR-8069 hsa-miR-149-5p hsa-miR-4451 hsa-miR-605-5p hsa-miR-6832-5p hsa-miR-106b-5p hsa-miR-4650-3p hsa-miR-484 hsa-miR-1292-5p hsa-miR-6831-3p hsa-miR-137-3p hsa-miR-34a-5p hsa-miR-124-3p
hsa-miR-615-3p
